Gene set: endoplasmic reticulum organization (GO:0007029)
Species: Drosophila melanogaster
Database: FlyEnrichr library GO Biological Process GeneRIF Predicted zscore
Set type: genes predicted for the term from their co-expression with genes already linked to it

Genes (82):
ana1, asp, Bap170, bel, bin3, Blm, bsf, Bub1, Capr, Chd1, clu, cmet, cnk, cnn, Dcr-1, del, dom, E(bx), east, Fancm, fray, garz, Ge-1, Girdin, Gyc76C,
Hira, hyd, Klp10A, kto, l(3)mbt, larp, Lasp, lqfR, mask, mei-41, mld, mop, msk, msps, mud, mus101, Naa15-16, Nedd4, Nup153, Nup154, Nup358, Nup98-96, PAPLA1, pcm, pds5,
Pi3K68D, poe, Polr2A, pps, Ranbp21, Rbf, RhoGEF2, rictor, rig, rin, Rme-8, rno, rod, Rok, scny, Sec16, sktl, SMC1, Smurf, Spc105R, srl, Su(z)12, Sym, TER94, trr,
Uba1, Uggt, Usp7, Wnk, woc, yata, yem
